Organism: Mus musculus
Source: Enrichr library MGI Mammalian Phenotype 2017
Set type: genes associated with a phenotype

Genes (13):
Lgmn, Clcn6, M6pr, Atp13a2, C9orf72, Galns, Ctsd, Idua, Ids, Gnptab, Arsg, Sc5d, Clcn7

Gene set: MP:0005059 lysosomal protein accumulation
